# GASTROINTESTINAL SYSTEM DISEASE

Organism: Homo sapiens
Source: Enrichr library Jensen DISEASES Experimental 2025
Set type: genes associated with a disease
Resource: http://diseases.jensenlab.org/

Genes (2802):
PLCE1, ZNF771, TUBG1, PLAGL2, WDR76, KCNK6, FOXL1, EIF3C, EFNA4, CCDC63, LSM4, ELK3, KIR2DL4, CPN1, OR52W1, THBS3, PTCH1, ADCY7, ANGPTL5, IGSF10, NELFE, MICB, ULK3, RPGRIP1L, MECOM,
MPI, ADAMTS3, DRAP1, IQCH, AGPAT1, FGFR4, CBLN2, ME2, DNAH2, ARAP1, IGFBP5, BMP4, MRM2, GNA12, EFCAB9, APOC1, HEMGN, CATSPER2, FAM20B, ALDH1A3, BORCS5, BPTF, GIPC2, SCYGR8, UNC79,
HOXA7, SLC10A2, CSK, TBC1D10B, CCND2, LRRC75B, TMEM80, H3C1, TDRKH, LTA4H, RAB8B, SULT1A2, CDKN2B, ZBTB45, MMP24, H4C7, ATP12A, SOCS1, NKX6-2, RGS9BP, CBFA2T3, SHCBP1L, WNT10A, FNDC3A, GPSM3,
SURF2, CDK18, SMG6, LYPD2, SAMD4B, JOSD1, H2BC5, GLYAT, IKZF4, GPR87, KLF2, F5, ABR, LIPT2, MAS1L, ANKRD50, MRGPRD, ABCA4, OR52B2, SPRY2, GMPPB, RPL37, SLC26A9, ATG4B, GAST,
NUCB2, RPL39L, RSPH3, HAPLN1, H3C7, SCYGR6, HSPA1A, EIF4B, CLK2, NAGLU, DNMBP, LSS, ILRUN, HCK, AIF1L, MAP3K8, NOL4L, PABPN1L, FNDC4, HOXB7, ALG11, JAZF1, RNF123, ASTN2, STAT4,
VCL, RAD54B, LBH, CKMT1A, CCDC121, GOLGA8N, GNAQ, TXNDC11, UPK3A, SUGP1, TNF, WBP4, NSMAF, DCST1, IL17REL, RBMS1, ANKRD28, CPEB4, DNAJC1, PLCL2, MESP1, S100A11, ZSCAN9, TOX2, POLD1,
ALOX5, SCNN1A, SP110, H2AC7, EEF1AKMT2, ATP5MC1, GDNF, FDX2, SLC17A2, DEFB118, C1QTNF6, PRG2, HOXA2, TGFBR3, WDR93, EMC10, NPAS3, TSPO2, DGKQ, VTI1A, BAZ1A, CNEP1R1, ZBTB4, SPATS1, LMOD3,
NEGR1, OPA1, YIF1A, NFIA, PTPN2, ZNF827, ZFC3H1, ATP13A4, PPT2, NAA10, TRAPPC2L, TMEM59L, SKAP2, UBTD2, LIME1, CNTN1, ACTN1, POP7, ECSCR, NOTCH4, SEPTIN1, FIBP, BIN1, SCAMP3, SIK3,
SCD, REV3L, EMILIN3, WDR18, INTS10, TRIM28, GALC, CSNK2A2, SLC2A13, PSMB9, GALNS, MAL2, SLC6A7, LTBP3, ASS1, LYRM7, RPA4, ADH1B, SUN1, GTPBP1, MOG, STARD13, AP3S2, IMPG2, GET4,
CDC42, ERAP1, ATF1, SIGLEC15, CDK5RAP3, RTEL1, TCTN3, SETSIP, TSPAN4, IL19, ADCY3, INO80E, MSRA, STK10, BCAT2, GLT6D1, EFEMP1, HMGXB4, ANO10, REG4, CARD11, FNBP1L, GBGT1, ARHGEF6, NFKB2,
EPS8L2, ABL2, ANKRD55, NOC3L, NUGGC, RNFT1, STUM, RGS1, PTPN1, PIWIL3, ORMDL3, AUH, PUSL1, COL6A1, IFNAR1, HAO1, SHISA9, ARMS2, VAX1, HLA-DQA2, CXCR2, VARS2, SMAD4, VAMP3, PSMC3IP,
FYN, SPEM2, TALDO1, SPINT2, DGKA, CHST6, CDH1, SHC1, RAB7B, C2, FTO, ADIPOQ, IZUMO1, MAF1, NRIP1, PSORS1C1, NKD1, TCHHL1, MON1A, EIF1, EHMT2, LPIN3, EVX1, SYN2, EPO,
OBP2B, YDJC, RFT1, NCCRP1, GPR65, JUND, GOPC, RGS19, CREBL2, NKX2-3, LENEP, MST1R, BMP2, TDRD15, L1CAM, OSMR, TNFSF13, FOXP1, METTL6, TRAF7, DCTPP1, PROB1, MAPKAPK2, CDC42BPB, DUS3L,
ZNF446, RUNX1, FAM131C, ACTL6B, PLB1, ADSL, DUS2, FECH, SLC25A28, C1orf53, ARHGAP15, CD68, OR11A1, RFXANK, COPZ2, ARHGEF28, TNFSF8, CCR1, CDK14, LRRN4, CA10, FUCA2, SMAD3, ZFAND2B, RAPGEF6,
MVB12B, SEC16A, SLC18A1, MOCOS, C4orf17, MROH7, SRRT, PIEZO2, HLA-DMA, UBE2E3, KSR1, CNIH2, TOR1B, TNFRSF17, ITGAL, PRKG1, BOC, LRFN2, RNF186, CAPN14, CROT, NFE2L1, HSD17B11, CDK2, ALG12,
TBC1D10A, SLC35G6, TNFSF18, CCR3, LPAR1, ZNRF3, ZC3H10, KDSR, HLA-DPB1, GNA14, MSH5, BCL9L, RIMBP3C, MEAK7, ITGB6, CCR2, SULT2B1, CXCR5, H2BC3, C11orf68, ACTR1A, CALCOCO2, SAT2, DAGLB, NEK3,
PRR22, MAPRE1, TACR2, GPX4, H4C6, SLC50A1, SEMA4D, DCP1A, PLCL1, NLRP7, TRIM26, GDF15, RAG1, HLX, SNTB1, H4C3, MAFB, HOXB6, SNX20, CAPN10, HNF1A, CCDC9B, MOB2, TNPO3, REV1,
SPDEF, FAM177A1, GJD4, PTGER4, GSPT1, TAGAP, FAAP24, HOXB5, PKIG, GRIK1, IGSF3, PACSIN1, GRK6, HOXA1, PTPRK, BTBD8, SLC44A4, CWC27, RPL41, SDCBP, PPP5C, HLA-DPA1, EDN3, ZNF557, GPSM1,
NCKIPSD, SLC22A5, DACT3, MXRA8, DNAH1, UGT3A2, USP10, BACH2, LILRB5, SAMM50, FGF3, H2AC6, STK24, ERI1, IFNL1, ICAM4, FEZ2, KRT17, ITGB8, UTS2, PDE4C, COMMD9, NHP2, APOA4, CUEDC2,
TNFRSF4, CEBPA, CCDC8, NANOS2, CHST5, PTPN22, JRKL, TSTD2, NHEJ1, DOK6, TSPAN14, CHEK2, ZFHX3, PLCG2, TSEN2, PSTPIP2, ANKRD27, RMND5B, GOLPH3L, GABARAPL2, NDST2, INPP5B, APLF, SCHIP1, CFAP161,
SLC35B2, MYO15A, REM1, LSM2, TEX48, PSMA4, PPM1G, PPIC, ZNF175, CYP1A1, NEUROD6, CLPTM1L, TIMM10, APH1B, KCNJ4, AGPAT3, DPYD, IL10RB, RGS21, NCOA5, VARS1, OSGIN2, KLHL10, TAFA5, SMAD9,
TEF, CPLX3, CHRNB1, ING5, LIMK1, NOD2, VCAN, DNMT3L, SLC38A10, ORM1, RGS13, APOC4, RNF5, ZNF688, GDF7, BOK, C9orf78, DLST, MPDU1, ATP6V1G3, SAPCD1, SH3PXD2A, FOSL1, LRPAP1, ORM2,
INSC, NPAS4, UNC5CL, ZNF831, RPS21, FAM120A, TMEM266, FOXP2, PROCR, RNASET2, PRXL2A, NCR1, HMGA1, FBXL15, NCS1, HIVEP2, ATP7B, RCL1, WNT6, IKZF3, PLA2G2A, CKS1B, PM20D1, CCR6, TM6SF2,
DUSP16, PIBF1, NT5C1B, SLCO6A1, ZDHHC7, ZZEF1, RENBP, ABCB1, RREB1, UGT1A1, RIIAD1, CHP2, DNAJC18, SREK1IP1, TGFBR2, TNXB, RSPH6A, MRPL4, TNFAIP2, PRTN3, CD40LG, HYKK, WDR36, CCL11, DIP2B,
CENPP, TMEM38A, XKR6, SYT8, PRRT1, KIAA0930, PLEK, SLC35D1, NAPSA, TMEM184B, CTSE, RSL1D1, HLA-DQB2, CD58, A1CF, RPH3A, SBSPON, RLN1, CLEC18A, SDF2L1, PPP4R4, PDGFB, AAGAB, NEDD9, GMEB2,
ARSI, PLGRKT, NFKBIZ, CHUK, MRC1, GPR158, TRA2B, C6orf47, SERPINA1, OIP5, NSUN6, PRMT8, LTV1, MVD, NSUN3, RANBP3, PYM1, CELSR3, GLI3, NPIPB13, ANGPTL3, AARS2, CAPN13, SLC37A1, APOA1,
TLL1, USP36, PTPDC1, HLA-DRB5, SLC12A5, PPP1R16B, WDR82, TRIB1, ASPDH, MUC12, SEMA7A, ARPC5, FGD2, TNK1, HLA-DRA, SCYL1, FNTB, EAF1, MAGI3, CA11, LPP, ALK, KNDC1, GPATCH1, MUC1,
ADAM30, ZKSCAN3, PLSCR3, CACNA1S, HAPLN4, SFMBT1, IL16, BOLL, NEMP2, HMGCLL1, MNX1, P2RY14, ANKRD26, PTCD2, SIGLEC14, NFKBIA, DLD, HFE, ALPK2, CAMK2A, HLA-DRB1, CALCA, CCR7, KIF26B, CLIC6,
SPATA24, BMP5, TM9SF2, GMFG, REXO2, PDIA3, RNF146, XBP1, PLA2G4A, SPEF2, HINT1, OARD1, JMJD1C, HMCN2, HACL1, ASXL1, MAML2, POLL, TRPS1, SLC60A1, C6orf15, DEXI, ADRM1, AKNA, FGFR1,
MGAT5, DUSP28, CHD1, DVL3, TMEM151B, UTP23, MAP3K1, NPW, AGBL3, TRAF6, FILIP1L, SORBS1, CKAP5, FSBP, PLEKHH2, TSLP, CRELD2, TLCD3B, ATP2A1, HIF3A, RSBN1, KCTD13, HTR3E, GPR137, JARID2,
TEPSIN, WNT4, FAABTP, EGLN2, PFKFB4, ELAC1, TTLL6, SLC35F3, APEH, CD28, GPANK1, INSL4, TARM1, OR14J1, SLC39A8, ZDHHC11B, TRAF3IP3, LITAF, HARBI1, CEP76, DPH1, CEP89, VAMP1, COX5A, ZSCAN31,
RPS6KA2, ABCB5, JPT1, C1orf141, DNMT3B, EZR, MVP, TRIM38, VIPR1, CATSPER3, CAGE1, SLMAP, RELB, POU3F1, MUC22, RMI2, LRRC37A2, PRM3, R3HDM4, ZNRD2, GGA3, PMEL, SIN3B, KCNK18, SRP19,
SEZ6L2, RUSC1, EQTN, FARP1, XRRA1, SLC7A10, IGFBP2, SEC22C, ENTPD7, NEMP1, SUMO2, MST1, CRTC1, RGS12, ZNF366, CFAP20, GABRB2, SLC27A5, INS-IGF2, TREH, ZNF768, LEPROT, SCNN1D, ZFP91, LILRB3,
EPG5, SOX18, FOXR1, SUN2, POU5F1, CC2D2A, CRK, C11orf42, GPR31, NXPE4, SPACA4, WDR88, CHRNA3, CAMKV, SLC24A4, PARS2, DAP, WDR72, COMMD7, NXPH4, ZNF346, MLX, LTA, P2RY12, BSPH1,
SLC22A23, ARF5, PANK4, CIT, HOXB1, SH2D4B, LRPPRC, MLC1, PLEKHA1, RABEP2, GALNT12, SCN9A, NEURL2, ENOX1, SP140L, TMEM25, PIK3C2A, F2, TRIM25, KIF1B, OSM, MOB3B, STAT1, KIF11, LPAR2,
SYMPK, UBL7, SERBP1, LTBP1, CC2D2B, THBS1, PPP2R1B, HDAC7, FADS1, OASL, ANKRD33B, MTLN, ZNF512, ZBTB20, SLC16A8, GREM1, SIX5, MEF2B, FKBP2, KRT222, HJURP, HYPK, OVCA2, B3GALT6, TSKU,
TMEM116, ATG16L2, P2RX1, BRDT, APOE, COXFA4L2, TAS1R2, GDF6, TERT, CDX1, DEFB124, RPS24, SUCO, GUCD1, SPEM1, TFR2, DTNB, SLC43A3, TWF2, PDE4B, TFF2, RBPJ, SLC26A6, LGMN, KCNC3,
ATG13, GRB14, GRM8, TAB2, PRM1, SUOX, AAK1, FAP, CCDC88B, RICTOR, SLC25A19, CAVIN3, CARD9, P2RY13, NOL11, LMAN1L, UGT1A8, SLC19A2, AQP9, ANP32B, TMEM187, ZNF420, MYRF, TUBD1, SAMD10,
TRIM71, ASCL5, ITPKB, HTR3D, CASTOR1, UBASH3A, AMIGO3, OR5M1, POLR3H, SERPINA11, LTBP4, DNLZ, NOTCH1, CACNB2, ZC3H15, PLD1, UQCRC1, GRID2IP, POLR2E, PCDH9, RYK, BCAM, AP1M1, ALG9, ENSA,
ATP6V0E1, SLC23A1, CDIPT, CLEC16A, PLTP, PRRX2, SNX13, CD244, ELP2, HS1BP3, ARHGAP29, TECTB, POLD3, CSDC2, KCNIP4, ADCY9, TTC4, RGMB, TMEM191C, BTRC, CD151, PMPCA, IRGM, ARHGAP1, SIK2,
BBS12, RIT1, EFNA1, HOXA6, CTU2, ZBTB40, TMEM278, PCBD2, LCOR, IVD, MUC17, SLC68A1, SLC29A2, BMP7, PLA2R1, WDFY4, OSBPL2, GPAA1, B4GAT1, KXD1, SLC60A2, PA2G4, SNN, TMCO4, TPCN2,
LINGO4, CNN2, ZSCAN23, VIL1, TYR, SSRP1, NXN, CDKN2A, IHH, FKBP5, HNRNPAB, CREBBP, SEPHS2, HLA-A, DOP1A, RIN1, HLA-F, EPHB1, RAD21, BABAM2, YJEFN3, MYMX, RTP3, TMEM273, SPRED2,
IFNL2, POFUT1, SGSM3, FCAR, GLYCTK, CCDC116, ACHE, FOXI3, CAMSAP2, POLR2A, IFT172, RASSF7, IL23R, ADAMTS6, MAP3K11, CA12, STMN3, NR1H2, A3GALT2, CHRDL2, NT5C3B, ZSWIM3, BTN3A1, CCNE2, HIPK1,
BTG4, BRICD5, SHTN1, PCBP3, FLNC, CCNL2, EIF2B4, KRTCAP3, PIRT, SCOC, PF4, SNX29, PCCB, SIRAL2, IL5, NOM1, NFATC1, CEP131, LY75, STAT3, KDELR3, FCHSD2, PACS1, LRRC4B, NANS,
KIR2DL1, NUMBL, VWA8, ATP1B2, IRF2BP1, MED22, ADARB1, ZNF300, ARAP2, NTHL1, HLA-C, YPEL5, RPL7A, MEX3B, SYT11, C6orf89, KEAP1, SCARA5, UGT1A4, GPR183, NEU1, COQ8B, KHDRBS2, SELP, NSMCE2,
TYK2, RPS9, NTN5, SLAIN2, SYCN, DAPK1, NDUFAF8, ZNF335, C2CD4D, CFB, INAVA, SERINC4, ATXN2L, ITGA4, KLC2, C4orf51, DUSP5, TTPAL, ASPHD1, MUS81, YWHAE, EDEM2, CBLL1, GAP43, CASP8,
CTRL, TMEM9, ALDH18A1, CFTR, AMY1C, MKRN2OS, TMPRSS3, BLM, HOXA11, PLEKHH3, ZNF469, H4C8, DLG5, STYK1, NAB1, STN1, PER3, CLCNKA, ADPRH, N4BP3, BANK1, LCAT, SLC26A3, FUT3, NELFCD,
JOSD2, TAF1B, SMARCE1, SSTR3, TERF1, DUSP22, BNIP1, INSL6, CRISPLD2, IL2, DEAF1, STRADB, PLA1A, ENTPD1, TET2, PTPRD, NEK5, IL1R1, STAT5A, FASLG, DGKH, PTPN14, BTBD16, EPHB4, FRMD4B,
SLC6A14, SCN7A, SPATC1, PPP1R11, TAP2, NUSAP1, DR1, RTN4RL1, PRG3, ERBB2, SDF4, TRIM31, IL18RAP, NXPE2, ABCG8, PGD, CDT1, EZH2, TAB1, TMEM95, ALDH1A2, RAB26, ELK4, STARD5, SHARPIN,
BCL2L11, SP140, GON4L, SPHK2, SH2B1, H2BC9, FHL3, SACK1D, UQCC2, ALG5, TRPC6, UGT1A9, MRTFA, PPWD1, MCM5, UPB1, MTTP, PNMT, IGF2, TRIM10, HORMAD1, TRAIP, RTP5, KIR3DL2, LEMD2,
CRB1, CTSD, HNF4A, CBX1, AQP12B, JAK2, MLLT10, DDX6, PLCB2, SLC39A11, COLEC11, ABCC8, CYP21A2, RSPH1, AFAP1, ARFGEF2, RIN3, DHCR24, CTDSP1, ALLC, GMCL2, TTC33, CCDC18, EPHX4, SNAPC4,
SMNDC1, MYL2, TRIM32, IFT27, ADH7, CCKBR, ICAM3, DMC1, SPPL3, CILP2, KCNK7, RNF212, IFIH1, RARB, RAB3IL1, UST, BTN3A3, LTF, ARHGEF2, IFNK, BRD2, DNAJC4, HLA-DOB, SH3BP5, PRPF31,
LNPEP, UGT1A7, OVOL1, NUP214, DRD4, ATXN2, IL12A, BRAP, LRRC18, FKBP10, IRF8, TRAPPC3L, SLC43A1, PRDX5, DDR1, ICOSLG, PARK7, AKAP6, PSD, KLRC1, SORCS3, PPBP, FOS, VWA1, BAIAP2,
DEFB119, DISP2, KLHL26, NFKB1, INKA2, RAB5C, TRMO, ZNF345, CELF4, SMURF1, PSORS1C2, TMEM212, L3MBTL3, CCL1, RAB21, GMIP, SLC17A3, OR9G4, FOXO1, LYPLAL1, SLC29A1, SCAMP2, RAD52, COL11A2, FBXO48,
DDX28, PRKAB1, CENPO, OTUD3, PSMG4, SMCHD1, NFYA, DPM3, C19orf33, DRC3, CELA3B, FADS3, HSPA6, WNK2, HAS1, CAVIN1, PHRF1, MXD3, SACK1E, FEN1, GRIN3B, LRFN1, MAPKAPK5, CALHM5, BICD2,
SRR, MSX1, HK1, GPBAR1, POU2AF1, WHR1, CCDC85B, FGF11, IL20, FCGR3A, ZMIZ1, CNTF, TMEM256, SMYD2, DVL1, CABLES2, PHACTR2, LRRC32, AFF3, IL2RA, GRM4, PAM, CRTC3, SURF6, TRMT112,
TNP2, DDX52, UQCRB, BRD7, PREX1, ALAS1, ZPBP, CCN3, DACT1, RPL37A, IL36R, ARPC2, PRM2, EPHA3, CYP27A1, SART1, GPR176, BARX1, SLCO2A1, IRF1, SNX17, P2RY6, SIGLEC5, ACAD10, PPIL1,
PHLDB1, TSGA10IP, GSDMB, PRIMA1, ATP6V1G2, UBE3D, LEPR, H1-3, KCNJ3, ASIC2, IRF5, IPMK, NSD3, WDR70, MUCL3, ERBB3, ARHGAP11A, MRPL33, RBBP8NL, PXDC1, SHLD3, TPRX1, INSR, NXPE1, SEMA6D,
TMEM109, ARHGEF18, INPP5E, HTR3C, SAMD8, H1-1, TENT4B, STAG1, CALM3, PRKCD, GIP, PNPLA2, LST1, MMS22L, AMBRA1, SHBG, SYNGR1, RHCG, RNPEPL1, EFEMP2, EPHA2, DNAJC28, CDYL2, MAX, CD40,
ARID3A, TAOK2, CYTH1, NOVA2, EFNB3, GATA4, ZBTB38, RFXAP, TNFRSF14, TRAPPC13, RPL3, TRPM1, IL21, TMEM102, FCRL4, H2BC7, BTD, ZNF48, PWP1, PSD3, HTATSF1, KCNK4, CTH, MROH2A, TAS1R3,
GCNT1, CPTP, XCR1, FBXW11, CTSZ, OR5B21, HMOX1, CDC42SE2, KISS1R, TSC2, PRKAG3, EDA, CDH9, C1QTNF7, KAT6B, DPEP2, FUT5, DRC5, GART, NCF4, GADD45G, ZPBP2, H1-6, SSR1, MLN,
HOXB4, PHC2, TMEM174, HSD17B14, FRMD6, CSF2RB, RASSF9, SYT14, CD5, TNS2, GOT1, MESP2, DGKE, ARHGEF19, POLR2L, LKAAEAR1, SENP7, RXFP4, SLC15A3, TMEM50B, EHBP1L1, CHID1, RPS26, LY6G5B, SLC29A4,
CUTC, PPP1R3B, NLRP2, NCF2, ASCC2, CYTH4, EML4, C1GALT1C1L, TCAP, GATAD2A, TM2D1, TNFSF12, SETBP1, LSP1, BSN, ZNF764, DXO, C5orf47, BTN2A2, PYGO2, PBK, HOXA9, PMVK, STX8, SIGLEC6,
SLC6A15, GTF3C1, TTC36, MRPL23, ANAPC10, KIAA1671, NDUFA3, BDNF, SELENOW, ESYT1, ERP29, PSMG2, ANKMY1, PLCH2, IFNGR2, PHETA1, EIF4A1, NPEPPS, CYP7A1, SMAD7, FDPS, FANCC, ZSCAN26, MAP3K7, NUDT3,
ADH1C, CCRL2, COX19, POLR2M, IL3, CARD6, GNAS, APRT, PAEP, DCAF4L2, HLA-DOA, CCL20, C17orf67, RAP1A, PRKAA1, HGH1, CRIM1, CHMP2A, TMEM39A, NPFFR2, SND1, UTP11, IL15RA, TULP1, RAB24,
CORIN, TTC22, HOXA4, C1orf115, FKBPL, ZNF365, NTN1, ZDHHC4, CCR5, TRAFD1, PFN3, TOM1, SGSM1, CCL13, ATP9B, EXOSC4, SLC6A3, TSSK6, C17orf58, UTP25, TMEM244, SULT2A1, GRM5, ERBB4, ZAN,
DCDC2C, ERLIN1, ITPR3, AP5B1, GRINA, QTGAL, GTF2H4, C4A, OBP2A, PSMD3, ZDHHC6, PRKCB, ICOS, POLR1C, IL12RB2, RPRD1A, TMEM17, SNRPD3, NUPR1, IL12B, RAVER1, FCRL1, HLA-DQA1, MYPOP, CCDC117,
MRM3, COL15A1, TLR9, FNDC1, GRB2, TTYH3, APOM, TH, SPRY4, LRRC56, CPSF6, NCR3LG1, PSMD1, ATG16L1, PRR5L, PEX13, IFNL3, EPS15L1, OR5AR1, RAB5B, HGFAC, GAL3ST2, WWTR1, WNT2, CSNK2B,
RLN2, THEMIS, ACSL6, SLC9A4, CORO2B, HAP1, RNF169, KIF1A, TMEM219, CLIP4, HSPA1B, POGLUT1, C8orf89, LRRC25, EIF2S3B, USP20, SPEM3, MED16, DEFB121, LIF, PRKCQ, OR5V1, SH2B3, SNF8, ETFA,
RUNX3, CLCNKB, CRACR2B, TPPP, IL10, CCDC122, BTN3A2, PTGIR, APOBEC2, TNNT3, FBXO42, POC1A, ARL15, ZBTB12, HNF1B, NKX2-5, SLC19A3, VWA7, ELFN1, CLK3, LRP1, CSNK1A1, FKRP, DRG1, SERPINA9,
MAB21L2, ITLN2, R3HDML, SLC35G2, RTN4RL2, EP300, CMSS1, PIDD1, GCA, PRR14L, LRRK2, C20orf204, IFT81, FRMPD2, ESRRA, PTPN11, UIMC1, MUC21, FMN1, IRAK1, ICAM1, LRRK1, SNAI3, VGLL1, CH25H,
ARCN1, CCDC181, MMP24OS, PAX7, SS18L2, ABLIM2, TFPT, CAMTA1, WNT3, KIR3DL1, NPTXR, ICAM5, TUFM, SPESP1, ATP2C2, MECP2, DCTN4, LACC1, DEPDC5, LAMC1, IRF7, B3GNT2, NECTIN2, TNFRSF9, TTC28,
FAM120AOS, FTCD, PIM3, SMC1B, DSE, TAPBPL, TSR1, TSEN34, NUP85, STK11, CDK5R2, ALDH2, REL, GID4, PITPNC1, ABI1, NCAPD2, APOBR, TCF4, UGT3A1, LRRC2, ZSWIM1, AREL1, APOC2, PHTF1,
ANKRD65, CRX, PBX4, PLEKHG6, CXCR1, HAVCR1, H2AC4, PPP1R14A, MAGI1, CTLA4, NLGN2, CYP2W1, PAX4, APC, RETREG2, NDUFA13, MYO1C, TNRC6B, SUFU, KCNN3, CASP10, NCAN, PRR16, RAB20, NWD1,
ASAH2B, FCRL2, PPP1R14B, SERPINA10, STRN4, GTF3C2, CAPS, CATIP, KCP, UTP15, TMEM233, MED12L, BTNL2, PEX26, HOXA3, FAM53B, PRELID1, ZPR1, ACSF3, SEM1, PRR7, DFFA, NSD1, EDC3, MZF1,
DMPK, EIF2B5, IL21R, PXYLP1, ZFP36L1, DPF1, INTS11, CSF2, PRXL2B, TMC4, LMTK1, RAD50, PLCB3, MAU2, HKDC1, THEM5, RHPN2, DCLK2, ATAD3B, CLPTM1, PTPRT, CCNY, FEV, NKAPL, GCKR,
CT83, METRNL, KCNJ11, DCBLD1, AP4B1, GSDMC, ABI2, FGFRL1, CCHCR1, IRF2BP2, BRSK2, NCK2, NEDD4L, SLC12A7, PITPNA, SLURP2, COX15, CHSY1, NDUFA11, IL4R, IKZF1, CUL1, TMC3, IRF6, C4orf54,
NAB2, PFKFB3, YPEL1, REEP3, TBC1D1, BANP, IL27, COLQ, FUT6, PNPLA3, MTX1, GPN1, NUDT22, FLAD1, SMYD3, RIBC2, NAA25, CCL2, SMIM7, NR5A2, ACAP3, PRUNE2, GPR18, VEGFB, SKIDA1,
MPV17, MRPL51, VMAC, GFPT1, DRG2, LTBR, CPS1, FNBP1, PAK6, PUS10, CALD1, ARHGAP45, DDX20, SLC2A4RG, KRTCAP2, ACO2, DPCD, TIMP4, ARL6IP5, GNPDA1, COL23A1, SAG, BAG6, KCNH4, FGF21,
PTPN3, FAM219B, FUT1, ROS1, LEMD1, KIF21B, VIRMA, ENO4, IL26, RORC, FXR2, ELF1, P2RY2, RTTN, INTS8, FCF1, UFSP1, CTIF, SFTA2, DDX39B, ANKRD63, TCF7L2, TANC1, TMED10, FSIP1,
PSMB10, MRPS7, EFCAB8, ETAA1, PWP2, PTRHD1, GTF2IRD1, TRIM46, SNX32, FIMP1, GOSR2, ATP13A1, DUSP8, COTL1, TNNI2, HOXB3, CYC1, HOXA13, ARFRP1, NFKBIL1, GPR25, PRKD2, TMEM151A, EYA1, STK25,
CERKL, POLR3A, CDHR5, KCND3, ARHGAP4, CCL7, SLC9A2, ERRFI1, SENP3, KLF13, CCL8, HLA-DMB, ZFP57, KRT16, GLS, TMEM259, IPPK, TMPRSS12, H2AC8, YIF1B, APOB, BAHD1, DMWD, MTMR3, HORMAD2,
APOC3, PLAU, CNRIP1, DPEP2NB, SF3A3, GTF2IRD2, KIAA1328, H4C5, ZFP36L2, VSTM4, UNC5C, TMEM270, HCRT, MRPL20, EXOC3, ITLN1, PEX14, RERG, ZGLP1, RBM6, ANO1, CAMK2G, CEND1, MTCH1, ABHD5,
MACROD2, C12orf43, ADCYAP1R1, UXS1, KLF5, WNT9B, PNPLA5, TIMMDC1, KLHL8, ROBO1, CRLS1, SLC34A1, MAML3, TMEM220, MUC3A, SGF29, UBE2D1, CASZ1, SOX15, UQCC1, PKD1, LY9, CEP72, AURKAIP1, H4C2,
RNF39, PSKH1, UPK2, PCIF1, ZFAND4, CNPPD1, PLEC, CRYBA2, UBE2Z, MRGPRF, PISD, CAPN11, C1QTNF12, HSD11B1, SOHLH1, ZNF568, ABRAXAS2, SERINC3, SCYGR7, ABCG5, AGER, CAPSL, ETS1, RPS6KB1, CDH3,
AIF1, GC, CD2BP2, LY6K, NPHP1, NYAP2, RPL6, MYT1, NR2C2AP, SACK1C, CD9, OR5AP2, PTDSS1, NPIPB7, PDGFRB, MET, AMZ1, CHRNB4, IP6K1, CDCA7L, PDE4A, PTPRO, MTERF3, FBXL13, CHRNA5,
TTLL8, CYP27C1, HLA-G, THAP4, PPIL2, ARPIN, MRPS27, RASGRP1, BAD, MFAP1, CCDC71L, CASKIN1, SLC39A12, ATAD3C, H2BC10, PARVB, ELL, PTGES, DNAH11, SNRPA, RAC2, RGL1, TBC1D12, TMEM258, PIEZO1,
RAPH1, ATPAF2, CENPK, NOG, DAGLA, IDE, LCN9, RNF17, KNSTRN, EHD3, DNAJC27, RAF1, RAD51B, MZB1, HTRA1, ZBTB7B, PROX2, MOV10L1, P2RX3, NRTN, PACRGL, FAM227A, CDKAL1, DCLRE1B, BAIAP2L2,
TANC2, TMEM132A, SPACA6, SGSM2, ZNF101, IL1R2, PRPF6, FLACC1, LYNX1, KRTAP5-1, PRRC2A, CRLF1, ST6GAL1, TRIP6, MCCD1, KRT24, DYNC2LI1, SNRK, COL6A2, PPM1M, STARD3, UGT1A10, ABCC5, S100A10, CMIP,
PKLR, ADAD1, JRK, EIF3CL, DAW1, BTN2A1, BRS3, FAM171B, IDUA, BRMS1, H3C8, MIA, CXCL3, DYRK3, KCNT1, FBXO46, TMEM163, CDH22, MAPKAP1, HMGN4, PBXIP1, BAHCC1, ITPKC, SLC9A3, NOB1,
HIRIP3, COMP, VMP1, UBE2D2, RIPK2, PGBD1, CTNNA2, ERAP2, SPATC1L, APOBEC4, HECTD4, EGFL8, ZGPAT, BRWD1, RORA, ZNF408, ARHGAP31, HSCB, TAF8, PAK4, TFF1, TKT, DNAJC6, HOXA5, ELANE,
RAB3C, TOB2, BLK, COASY, ASH1L, PSMA6, UBXN2B, TNFSF11, PI16, SKAP1, ADO, HES5, TRIM14, PBX2, RSPO3, TIGAR, CD27, ZSCAN12, CDC37, MLST8, NDFIP1, EYA2, TNFRSF6B, FRMD8, CD80,
ZHX3, HOXA10, LBHD2, OAZ3, COX7A2L, IFT46, KRT8, ELMO1, NARS1, CATSPERG, SLC4A1AP, TNFRSF1A, IL33R, HSPA1L, YEATS4, TMEM231, MMEL1, SERPINA6, AHR, RPRML, MYBPC2, LMAN2, KHDC4, FUT2, SUPT7L,
SNX11, ID4, UCN2, IRF2, NRG4, LPXN, FOSL2, TM4SF4, ENDOU, TP53, FGF10, SMIM33, CTTNBP2, WHRN, RNF166, ZCCHC10, COL4A2, MIF4GD, PARP10, EXD1, ZNF324, ARHGAP26, WDR97, TP53INP1, ZNF513,
ACTR5, RASIP1, ARHGEF17, CUL2, FLI1, GIGYF1, STAT6, TNFSF15, AKAP11, CFD, NEO1, KPNA7, EXOC3L4, CALHM4, IP6K2, PVALEF, H3C6, DENND1B, FOXA3, INPP5K, ATG5, SLC10A4, INPP5D, LETM2, H4C4,
PFKL, STIMATE, PBX3, AQP12A, SLC48A1, CREBRF, BORCS8, RPLP2, FAM170B, ATP6V1F, LRP3, PRSS54, NPIPB9, FSTL4, TAP1, CFDP1, TTC34, RBKS, SLC6A18, HSD17B13, ELN, STARD10, CD248, NRBP1, INAFM2,
MICAL3, FGF23, NDUFAF6, LMNTD2, TMEM175, ZNF362, MBOAT7, DLK1, GLB1, PDE2A, UBE2J2, INPP5A, SPATA25, UBE2L3, GHDC, DGKD, ATP2A3, SIPA1L3, PPARG, HSPA4, UBAC2, IL7R, TCEA2, SLC22A4, MIEN1,
ANPEP, CCND3, CCR4, ARMC9, SMIM29, FAM89B, EIF3H, PHF5A, COBLL1, GBF1, HSPG2, RAB4B, SLC17A1, TIMM22, COL27A1, TNS1, POU5F1B, CNGA4, PAPOLG, JPH2, RPS6KL1, TTC39B, DOCK8, BLOC1S2, SAMD3,
C7orf33, NFATC3, ANKRA2, ATP10D, CTAGE1, LTB, P3H2, GINS3, ABCB4, FSCN3, LRBA, SBNO2, CYLD, YLPM1, MARCHF8, NCF1, TRAK2, BEGAIN, HOXB9, NFU1, CTSK, KDELR2, PDE1C, GPAM, LILRB2,
ECRG4, ADGRA1, CFAP65, SRP54, ZNF829, CREM, TNKS, ATP8B1, SERINC5, CRACR2A, ST7, CD226, TOMM22, FAM185A, TNRC18, WRAP53, OSCAR, HLA-B, HSD17B1, ENTR1, KMT2A, PGPEP1, CIITA, DDX17, GALNT14,
ADPRM, P3H4, H2BC8, OR9G1, DNMT3A, SMIM3, HCN3, RGS14, SCG5, FERMT1, LAMC3, PTPRC, TOMM40, CD6, DOCK7, C6orf132, LENG1, LILRA6, DIAPH2, HOXB2, MAGOHB, NFKBIE, ERC1, MANBA, LIPA,
UBA52, PLA2G2E, UBE2M, RUFY4, TM9SF4, TEC, FBXL18, AAMP, TRMT10A, AVPR2, MMP9, IL18R1, DHX35, ARC, PDE4D, PDGFC, GPR35, NAT2, TRAPPC10, SLC26A1, GCC1, DOC2A, SLC25A22, ANP32A, AIRE,
TOR1A, ABCA7, HSP90AB1, CATSPERZ, FKBP8, CNOT3, ADGRG6, DTHD1, PSCA, PRDM6, GNG8, GNB2, ISYNA1, SURF1, SDK1, EFNA3, CCDC187, SMIM13, NOTCH2, VPS13B, H1-2, CFL1, ZNF516, PNPT1, TMEM236,
PCMTD2, PDCD5, SNX2, HHIP, ASZ1, PPIF, UBLCP1, ARHGEF37, CELA3A, PNKD, CATSPERD, PPP3CA, TOR3A, PGP, SLC14A1, SLC1A5, PSMB8, OR10C1, SULT1A1, TRIM15, SLURP1, H4C1, KCTD11, TMEM170A, OR12D2,
LYZL4, CYP1A2, CFAP44, PSMG1, ACOXL, DPEP3, NCBP1, H3C4, IQGAP1, IRF4, DCST2, CYP11A1, OR2H1, TSBP1, SLC6A19, IGFN1, FCGR2A, MRPL11, SNX24, SLC11A1, PHLPP1, DMRTA1, PEX3, PRDM1, RPS6KA4,
REX1BD, BCL2, WWP2, EMSY, CUX2, ADAM15, TDRD7, INS, RBM17, PDCD1, LRRC3C, TP63, PGAP3, TCERG1L, SFI1, HCFC1, NBN, ESCO2, OR12D3, RPL26L1, ATP6V0A1, CXCL5, GTF2I, ELL3, EXOC2,
THEM6, CTSA, SPIB, RETREG3, SMG7, C4B, RPL18, HSPB7, GAPVD1, MKRN2, POMC, EGR2, H1-4, TRIM40, TRIM23, CHP1, SPZ1, CWF19L1, ZBTB46, H2BC4, NPBWR2, WWOX, FCRL3, PVALB, MSTO1,
CBY1, EIF6, SLC39A6, GAK, CCDC82, CISD1, ZFP90, RAB1B, SP4, TMEM89, DNAL4, ZNF747, SLC12A9, ITGAV, THEM4, ADH6, SURF4, LHX9, SLC23A3, GRB7, SHMT2, MAMSTR, STC2, TIMD4, D2HGDH,
IP6K3, BMPR1B, TUBG2, HIC1, PHGR1, ASCL2, CLN3, TMOD1, RAB6B, DOK7, THADA, CSTF2T, PHYKPL, TMBIM1, ARID3B, F12, LAMB1, TRAF3IP2, STING1, PITX1, FADS2, IQCN, GSDMA, CTSW, NEU4,
TVP23A, OPLAH, ADAP1, SYT10, SLC12A4, BTN1A1, KRT18, TRIM56, CLDN17, NUDT19, TCF19, STAT5B, MRPL9, CPLANE2, LMBR1, MYO1A, NCR3, ZKSCAN4, SERF2, LPL, NXPE3, KPNB1, LAMA5, DBP, RAPGEF3,
GATD1, ZCCHC24, APOA5, CDH6, DEFB123, H2BC6, ADH1A, FADD, MAD1L1, CAPZA2, IFNG, HEATR3, CEP97, BUD13, SSBP4, MTAP, CTSS, C1orf74, KCNMA1, PLA2G6, FARP2, COL7A1, IL2RB, UGT1A6, CDH13,
PIK3R5, BCL2L15, DCC, RBX1, LDAH, LYZ, NRBF2, CALCB, MALL, MTPAP, UTP14C, MAFF, DBN1, MC4R, PKD2L1, HOXB8, JUP, ATF6B, HHEX, SCT, ERGIC1, ATP2A2, THAP2, IGF2BP2, SULT4A1,
PNMA8C, CALHM6
